Organism: Homo sapiens
Source: miEAA, miRWalk Organs mature

microRNAs (1):
hsa-miR-96-5p

microRNA set: Ear
